Organism: Danio rerio
Source: FishEnrichr library GO Biological Process 2018
Set type: genes annotated to a Gene Ontology biological process

Genes (51):
aph1b, asb11, bap1, bhlhe40, bhlhe41, cdkn1ba, cdkn1bb, dab2, dlc, dld, gmds, helt, her1, her12, her15, her2, her4.1, her5, her7, her8, her8a, hes1, hes2, hes3, hes4,
hes6, hey1, hey2, heyl, jag1a, jag1b, jag2b, maml1, maml3, mettl3, mib1, nle1, notch1a, notch3, otud7b, plvapb, psen1, psen2, rbpja, rbpjb, rras, snx5, susd5, uchl3, wnt16,
zgc:114200

Set: Notch signaling pathway (GO:0007219)
